Disease: Usher syndrome type 2
Species: Mus musculus
Database: Alliance of Genome Resources disease annotations
Description: An Usher syndrome characterized by mild to severe congenital hearing impairment, normal vestibular function and later development of retinitis pigmentosa.
Identifier: DOID:0110827
Synonyms: USH2; Usher Syndrome, Type II
Parent terms: is a Usher syndrome
Child terms with annotated genes: Usher syndrome type 2A (2); Usher syndrome type 2C (3); Usher syndrome type 2D (1)
Evidence codes: IEA electronic annotation

Associated genes (1):
- Ush2a (usherin): implicated via orthology, IEA based on USH2A (Hsa), ush2a (Dre); IEA based on USH2A (Hsa)

Further genes annotated to more specific terms (4):
Whrn, Adgrv1, Pdzd7, Slc4a7
